# SARS Perturbation; 348 Up Genes from GEN3VA Mouse Lung; Accession: GSE19137 Platform: GPL1261 Entry 6

Organism: Mus musculus
Source: Enrichr library COVID-19 Related Gene Sets 2021
Set type: gene sets from coronavirus studies: infection signatures, host interactors and screen hits
Resource: https://maayanlab.cloud/covid19/

Genes (330):
Abcg1, Acaa1a, Ace, Acer2, Actb, Actg1, Adamts15, Adamtsl2, Adrm1, Afap1l1, Ager, Ago4, Agpat4, Alb, Alox5ap, Anxa2, Anxa3, Anxa5, Aplnr, Aqp1, Aqp5, Arhgdia, Arl3, Arpc2, Atf4,
Atp2b1, Atp6ap2, Atp6v0b, Atp6v0c, Atp6v0e, B2m, Bag1, Bcap31, Bms1, Brk1, Ca4, Cacybp, Calr, Cav1, Ccdc85b, Ccnl1, Cd74, Cd9, Cdh5, Cdipt, Cdk16, Cdkn1a, Cebpb, Cebpd, Cfl1,
Chchd2, Chst1, Cldn18, Cldn5, Clec7a, Clic3, Clu, Cnn2, Cntd1, Coro1a, Cox14, Cox17, Cox4i1, Cox5a, Cox6a1, Cox6b1, Creld2, Cryab, Csf1r, Cst3, Ctsd, Ctss, Ctu2, Cxcl10, Cyba,
Cyp4b1, Dad1, Dctn2, Ddx39b, Dgkz, Dhx30, Dnaja1, Dusp1, Dvl1, Dynll1, Ecscr, Efnb1, Egfl7, Egr1, Eif3c, Eif3g, Eif5a, Emc10, Emp2, Emp3, Entrep1, Esam, Eva1b, F2r, Fabp5,
Fam53b, Fau, Fcer1g, Fdx1, Fkbp1a, Fos, Fpr2, Fth1, FTL, Furin, Fxyd5, Gata2, Gdpd3, Glrx5, Gltp, Gnai2, Gprc5a, Gpx1, Gpx4, Grina, Grn, Gsn, Gstp1, Hcfc1r1, Helz2,
Hexa, Higd2a, HLA-A, HLA-DQA1, HLA-DQB1, HLA-DRB5, Hopx, Hsp90aa1, Hsp90ab1, Hspa5, Hspa8, Hspb1, Hsph1, Icam1, Icam2, Ier2, Ier3, Ifi30, Ifi35, Ifi44, Ifit1bl2, Ifit3, Ifitm2, Ifitm3, Igfbp4,
Igfbp7, Il18, Il2rg, Irf7, Itgb2, Itm2b, Itm2c, Bri3, Jtb, Jun, Junb, Jund, Kdr, Klf2, Klf4, Krt18, Krt7, Krt80, Krtcap2, Lamp1, Lamtor1, Laptm5, Lgals3, Limd2, Ltbp3, Ly6e,
Lypla2, Lyve1, Manf, Map1lc3a, Mapk11, Mapk3, Mat2a, Mdh2, Med18, Mfge8, Mien1, Mpeg1, Mrpl20, Psap, Myh14, Myh9, Myl12a, Myl12b, Myl7, Myzap, Ndfip1, Ndufa1, Ndufa13, Ndufa2, Ndufa3,
Ndufa5, Ndufa7, Ndufb10, Ndufb7, Ndufc1, Ndufs7, Ndufv3, Nfkbia, Ngdn, Nherf2, Nme1, Nme2, Oaz1, Id3, Pabpn1, Pcbp1, Pdpn, Pebp1, Pfdn6, Pgd, Pgls, Phf11, Piezo1, Pim3, Plac8,
Plbd1, Plec, Plin2, Pltp, Plvap, Ppp1ca, Ppp2r1a, Pqbp1, Prmt2, Prpf19, Prx, Psenen, Psmb10, Psmb9, Psme1, Psme2, Pxdc1, Qdpr, Ramp2, Ran, Rbm8a, Reep5, Rgcc, Rhoa, Rhob,
Ripply3, Zfp36, Rnf187, Rnps1, Romo1, Rpl14, Rpl18, Rpl27, Rpl27a, Rpl37a, Rplp2, Rpn1, Rps2, Rps28, Rps8, Rps9, Rpsa, Rtkn2, Rtp4, S100a13, S100a16, S100a6, Scand1, Sh3bgrl3, Shisa5,
Slc38a2, Slc44a2, Slpi, Smagp, Smdt1, Smim22, Snrpb, Snx17, Snx3, Sparc, Spint2, Stmn1, Stub1, Syf2, Syngr2, Taldo1, Tbcb, Tcn2, Tkt, Tma7, Tmbim1, Tmbim6, Tmed2, Tmem100, Tmem109,
Tmem147, Tmem160, Tmem176b, Tmem204, Tmem256, Tmem259, Tppp3, Trmt112, Tspan13, Tspan7, Tspo, Ttyh3, Tuba1a, Tuba1b, Tubb2a, Tubb4a, Twf2, Txn1, Txnip, Tyrobp, Ubc, Ubxn1, Uqcrb, Vim, Vps37c,
Xaf1, Ywhah, Zbtb16, Zdhhc18

Study: GSE19137
